Relations of Homo sapiens BEX4 in curated interaction databases, through Pathway Commons

BEX4 interacts with ALDH6A1 (BioGRID) [PMID 33961781]; CDKN2C (BioGRID) [PMID 33961781]; FAAP100 (BioGRID) [PMID 33961781]; FMR1 (IntAct/BioGRID) [PMID 21653829]; GFM2 (BioGRID) [PMID 33961781]; GNB1L (BioGRID) [PMID 33961781]; HSD17B8 (BioGRID) [PMID 33961781]; HSPB2 (IntAct/BioGRID) [PMID 26465331]; KIF3A (BioGRID) [PMID 33961781]; KLHL41 (BioGRID) [PMID 33961781]; LYPLA1 (BioGRID) [PMID 33961781]; MAPK14 (BioGRID) [PMID 33961781]; MPPED2 (IntAct/BioGRID) [PMID 32296183]; MTMR1 (BioGRID) [PMID 33961781]; PKNOX1 (IntAct) [PMID 35914814]; PPP2R2D (BioGRID) [PMID 33961781]; PRKCD (BioGRID) [PMID 33961781]; VHL (BioGRID) [PMID 35205757].